# mmu-miR-669f-5p

Organism: Mus musculus
Source: Enrichr library TargetScan microRNA 2017
Set type: predicted targets of a microRNA
Resource: http://www.targetscan.org/

Genes (1433):
2900026A02Rik, 6430548M08Rik, A1cf, Aacs, Aak1, Abcc4, Abcc5, Abcg2, Abhd3, Abi2, Ablim3, Acbd3, Ccr9, Acly, Acta2, Acvr1, Acvr1b, Acvr1c, Acvr2a, Adam19, Adamts5, Adamtsl1, Adamtsl3, Adarb1, Adarb2,
Adat2, Adcyap1r1, Add3, Adgra1, Adgrf4, Adgrg7, Adnp2, Adora2b, Adrb3, Afdn, Aff1, Aff3, Aff4, Agbl1, Agbl4, Ago4, Agpat2, Agps, Aif1l, Ak2, Ak3, Ak5, Akap13, Akap5, Akap7,
Aldh1a2, Aldh1a3, Aldh7a1, Aldob, Alkbh8, Alpk3, Angpt2, Angptl2, Ank3, Ankib1, Ankrd22, Ankrd42, Ano1, Ano2, Ano5, Antxr2, Anxa7, Aoc2, Ap1g2, Ap3b1, Ap5s1, Apbb2, Api5, Apobec4, Appbp2,
Arcn1, Arfgap3, Arg2, Arhgap32, Arhgef37, Arid1b, Arid3b, Arid4a, Arid5b, Arl1, Arrb1, Arrdc3, Arrdc4, Arsb, Asap3, Asb12, Ash2l, Asph, Asxl2, Atad2, Atf3, Atg13, Atg9b, Atp1b1, Atp2b2,
Atp6v0e, Atp6v1g2, Atp8a1, Atp8b4, Atxn1, Auts2, B3gnt2, B3gnt5, Bace1, Bahcc1, Bak1, Bbip1, Bbs12, Bcas3, Bcat1, Bccip, Bcl11a, Bcl2, Bcl2l2, Bclaf1, Bcor, Bdh2, Bean1, Bin3, Bloc1s5,
Bmp3, Bmp8a, Bmp8b, Bmper, Bmpr2, Bnc2, Borcs7, Bpnt2, Bptf, Brca2, Brwd1, Btbd3, Btg4, C10ORF105, C10ORF55, C11ORF45, C11ORF49, C11ORF54, C11ORF87, C15ORF41, C16ORF58, C17ORF50, C17ORF58, C17ORF75, C18ORF25,
C1ORF185, C1ORF21, C1qtnf7, C22ORF23, C2cd4b, C2ORF71, C3ORF70, C4ORF19, C4ORF46, C5ORF42, C5ORF64, C6ORF132, C6ORF89, C7, C8b, C8ORF46, Ca2, Hpca, Cacna1b, Cacna1i, Cacnb3, Cacnb4, Cadm3, Calcrl, Calml4,
Calu, Camkk2, Cand1, Capn3, Carf, Carnmt1, Cask, Casp3, Cbfa2t2, Cbx5, Ccbe1, Ccdc174, Ccdc25, Ccdc32, Ccdc50, Ccdc51, Ccdc6, Ccr2, Cd109, Cd1d1, Cd274, Cd28, Cd44, Cd55, Cd84,
Cd86, Cd8a, Cd8b1, Cd93, Cdc14a, Cdc37l1, Cdc50b, Cdk13, Cdk17, Cdk2ap1, Cdon, Cdr2l, Cds2, Celf2, Cend1, Cep170b, Cep350, Cerkl, CES2, Cfap161, Cfap44, Cfap77, Chi3l1, Chmp1b, Chn1,
Chordc1, Chrdl1, Chst1, Chst15, Chst3, Chst4, Chst7, Cipc, Cish, Clcn5, Cldn10, Cldn22, Clec2l, Clec5a, Clic5, Clip3, CLLU1, Clspn, Clstn1, Clybl, Cmklr1, Cnih1, Coa5, Cog5, Col19a1,
Col4a1, Col4a3, Col4a6, Cox10, Cox11, Cp, Cpm, Cpne8, Cradd, Creld1, Crtac1, Crtap, Crtc3, Csf1, Ctnnd1, Ctsk, Cux2, Cxcl12, Cxcl9, Cxcr2, CXORF36, Cyb5b, Cyb5rl, Cybb, Cybrd1,
CYHR1, Cyld, Ahrr, Cyp24a1, Cyp2s1, Cyria, Cys1, Cysltr2, Cyth3, D630045J12Rik, Dab2, Dagla, Dbt, Dcaf10, DCAF16, Dcaf8, Dcakd, Dclre1c, Dcstamp, Dctd, Dctn4, Dcun1d1, Dcun1d5, Dcx, Ddah1,
Ddn, Ddx19b, Def8, Dennd2a, Dennd4b, Dennd4c, Deptor, Derl3, Det1, Dgka, Dgkb, Cit, Dhx33, Diaph3, Dimt1, Dio2, Dip2c, Disc1, Dlgap2, Dll1, Dmd, Dmtn, Dnai4, Dnaja2, Dnajc10,
Dnajc16, Dock4, Dok6, Dpp10, Dpp9, Dpy19l4, Dpysl2, Dqx1, Dst, Dthd1, Dusp1, Dusp4, Dynap, Dynlt3, Eda, Eda2r, Edar, Edem3, Eea1, Egr3, Ehd3, Ehhadh, Eif3i, Eif4e3, Elac2,
Elavl3, Elf2, Elk4, Ell3, Elmo1, Elmod2, Elmod3, Elovl2, Elovl7, Emp2, Enam, Entpd1, Entpd6, Entpd7, Nbl1, Epdr1, Epha10, Epha4, Epha5, Erc2, Ercc6, Ercc6l2, Ets1, Evi2a, Exoc4,
Exph5, Eya1, Eya3, Eya4, EYS, F8, Faap20, Fam120c, Fam124a, Fam13b, Fam13c, Fam163a, Fam167a, Fam168a, Fam169b, Fam20a, Fam3c, Fam91a1, Farp1, Fat3, Faxc, Fbn1, Fbn2, Fbxl2, Fbxo28,
Fbxo32, Fbxo8, Fcrl1, Fgf12, Fgf7, Fgfr3, Fgfrl1, Fgl1, Fhip2b, Fign, Fignl2, Flrt2, Flt4, Fmnl3, Fmod, Foxk1, Foxk2, FOXL2NB, Foxn3, Foxp3, Foxr2, Foxred2, Fras1, Frem1, Frmd4a,
Frmd8, Fst, Fstl3, Fto, Fundc2, Fut9, G2e3, G3bp2, Gabra4, Gabra6, Gabrb3, Gabrr1, Gal3st3, Galnt11, Galr1, Gan, Gatad2b, Gcdh, Gcg, Gcn1, Gfpt1, Gfra1, Ggact, Ghrh, Ghsr,
Gigyf2, Gk, Glcci1, Glipr1, Glis3, Gna12, Gne, Gng4, Gnrh1, Gnrhr, Golgb1, Gpam, Gpat3, Gpbp1, Gpc6, Gpd1, Gpd1l, Gpd2, Gpr153, Gpr158, Gpr26, Gpr84, Gpsm3, Gpx3, Grem1,
Grhl2, Gria4, Grik3, Grin3a, Grm7, Gsdmd, Gsg1l, Gstt2, GSTT2B, Gtf3c2, Gtpbp1, Gucy1a1, Gulp1, Gzf1, H2ap, H2bc1, H2bc3, H3c8, H3f3b, Haus4, Hcn3, Hdac7, Hdac9, Hdx, Hdc,
Heg1, Helz, Hey1, Heyl, Hfe, Hhat, Hif1an, Hip1, Hipk2, Hk2, HLA-B, Hmgb1, Hmgn2, Hnf4g, Hnrnpa3, Hnrnpl, Hnrnpu, Hnrnpul2, Cpd, Hook1, HRASLS2, Hs3st5, Hs6st1, Hspa4l, Hspb8,
Htr2a, Htr2c, Htr7, Hyal4, Ice2, Icos, Icosl, Igf2bp1, Igf2bp3, Igf2r, Igfbp5, Ikbkb, Ikzf1, Ikzf4, Il10rb, Il18r1, Il1rapl2, Il21r, Il6st, Ildr2, Inka2, Insig1, Insyn2a, Insyn2b, Ints6,
Invs, Ipo8, Ipo9, Iqce, Iqsec1, Irag1, Irak2, Irf4, Irgq, Irx2, Isca1, Isl2, Itch, Itgb2, Itih5, Itpa, Itpr2, Jade1, Jagn1, Kansl3, Katnal1, Kazn, Kbtbd13, Kcna1, Kcng3,
Kcnh1, Kcnip4, Kcnj2, Kcnj5, Kcnk10, Kcnma1, Kcnn3, Kcnq1, Kcnq3, Kcnq5, Kctd1, Kctd15, Kctd2, Kctd7, Kctd9, Kdm3b, Khdrbs1, KIAA0040, KIAA0408, KIAA0586, KIAA1257, KIAA1522, Kif21b, Kif3a, Kitl,
Klb, Klf12, Klf17, Klhdc7a, Klhdc8a, Klhl1, Klhl17, Klhl29, Klhl42, Kmo, Kmt2c, Kmt5b, Knstrn, Kpna1, Kremen1, Krt6b, Krt82, KRTAP4-12, Lacc1, Lad1, Lair1, Lama3, Lamc2, Lamp2, Lamp5,
Lce1m, Lclat1, Lcmt2, Lcp2, Ldlrad3, Ldlrad4, Leng8, Lep, Lgalsl, Lhfpl3, Lhx2, Lima1, Limk2, Lin28b, LINC01465, Lingo4, Lix1, Lmln, Lmo4, Lnpk, Lnx1, Lpgat1, Lpl, Lpp, Lrat,
Lratd2, Lrfn3, Lrguk, Lrit3, Lrp3, Lrp8, Lrpap1, Lrrc19, Lrrc49, Lrrc57, Lrrc58, Lrrc59, Lrrc8c, Lrrtm1, Lsamp, Lsm14a, Lynx1, Lypd6, Lysmd3, Mab21l1, Mab21l2, Maml2, Maml3, Manea, Map7d1,
Mapk8ip3, Mapkapk2, Mapre2, Marchf4, Mblac2, Mbnl1, Mbnl3, Mboat1, Mboat2, Mbtps2, Mcm8, Mcoln2, Mdfic, Mdga1, Mdga2, Meak7, Mecp2, Med31, Med4, Meig1, Memo1, Mesd, Mettl15, Mgll, Mia3,
Mical3, Mier1, Mindy2, Mkln1, Mlh3, Mllt3, Mlxip, Mmp15, Mnmip1, Mob3c, Mocs1, Morc3, Mospd1, Mpeg1, Mr1, Mrpl19, Mrps18a, Mrps25, Mrtfa, Mrtfb, Ms4a13, Ms4a7, Msantd4, Mt3, Mtch2,
Mtcl3, Mtdh, Mtmr1, Mtmr6, Mtss1, Mtus2, Mtx3, Muc6, Mxd1, Mxra8, Myb, Mycbp2, Myh10, Myl1, Myo19, Myom3, Myot, Myoz2, Myrip, Naa50, Naaladl2, Nadk, Naip1, Nanos1, Napepld,
Nat8l, Natd1, Nbr1, Ncmap, Ncor1, Ndor1, Ndrg1, Ndrg2, Ndrg4, Ndufa6, Ndufa9, Ndufaf4, Nebl, Nefl, Negr1, Nek3, Nell2, Neto1, Neto2, Nexmif, Nfasc, Nfat5, Nfe2l1, Nfia, Nherf2,
Nin, Ninl, Nisch, Nkx3-2, Nlk, Nlrc5, Nme8, Nodal, Arc, NOTCH2NL, Npepl1, Nppb, Npr3, Npy2r, Nr2e1, Nr3c1, Nras, Nrbp2, Nrk, Nrxn1, Nrxn3, Nsd2, Nsd3, Nsun5, Nt5dc1,
Nt5dc3, Nt5e, Ntng1, Ntrk2, Nudt4, Nup54, Nwd2, Nxn, Nxpe3, Nxph1, Nynrin, Ocrl, Odf2l, Opcml, Ophn1, Opn1sw, Or13a1, Or2h1, Or51e2, Osbpl8, Osr1, Otud7b, Otulinl, Ovol2, Pabir1,
Pabpc4l, Padi1, Pafah1b1, Paip2b, Pakap, Pan3, Panx2, Papola, Pard6g, Patl1, Pax6, Pax8, PBOV1, Pcdh11x, PCDH11Y, Pcdha1, Pcdha10, Pcdha11, Pcdha12, Pcdha2, Pcdha3, Pcdha4, Pcdha5, Pcdha6, Pcdha7,
Pcdha8, Pcdha9, Pcdhac1, Pcdhac2, Pcgf3, Pcgf5, Pclo, Pcmtd1, Pcnp, Pcsk2, Pcsk6, Pdcd7, Pde10a, Pde1a, Pde3a, Pde4dip, Pde5a, Pdik1l, Pdk3, Pdp2, Pdpk1, Pea15a, Pex3, Pfdn1, Pfkfb2,
Pgap1, Phc1, Phf13, Phip, Phka1, Phlda1, Pianp, Pigh, Pigm, Pik3cd, Pik3r1, Pik3r6, Pja2, Pkia, Pklr, Pla1a, Pla2g3, Pla2r1, Plaat3, Plaat5, Plag1, Plbd2, Plcxd3, Plek, Plekhn1,
Plp2, Plpp3, Plpp6, Plscr4, Plxdc1, Plxdc2, Plxna2, Plxna4, Pmpcb, Pnma2, Pnrc2, Polh, Polr2c, Polr3a, Polr3g, Pomc, Porcn, Pou1f1, Pou2f2, Pou3f2, Pou4f2, Pou5f1, Ppara, Ppard, Ppat,
Ppbp, Ppil6, Ppm1a, Ppm1k, Ppp1r12a, Ppp1r14c, Ppp1r16b, Ppp1r1a, Ppp1r26, Ppp1r37, Ppp1r3c, Ppp1r3d, Ppp1r9a, Ppp2r2d, Ppp3r2, Prelp, Prex1, Prg4, Prkaa2, Prkab2, Prkcb, Prkci, Prkg1, Prlr, Prph2,
Prr12, Prr14l, Prr18, Prr27, Prr9, Prss58, Cap1, Prtg, Pskh1, Psmd9, Psme3ip1, Psmf1, Ptar1, Pter, Ptgfr, Ptgfrn, Ptgr3, Ptpn14, Pum2, Purb, Pxdc1, Pyroxd1, Qki, Qtrt2, Rab14,
Rab22a, Rab27b, Rab2a, Rab31, Rab34, Rab3b, Rab3gap2, Rab40c, Rab7, Rad51b, Rap2b, Rapgef4, Rapgef5, Rapgef6, Rapsn, Rarb, Rasa3, Rasd1, Rasgef1c, Rassf3, Rbm12, Rbm14, Rbm18, Rbm22, Rbm41,
Rbpms, Rcan2, Rchy1, Rcor1, Rcvrn, Rdh12, Reck, Relch, Reps2, Rfc3, Rgs6, Rhobtb1, Rhof, Rilpl1, Rimkla, Rims2, Ripk1, Ripk3, Ripply1, Rit1, Rmdn3, Rnaseh2b, Rnasel, Rnf157, Rnf224,
Rnf24, Rnmt, Robo2, Rora, Rpap2, Rpn2, Rprd2, Rps6ka6, Rps6kb1, Rptor, Rpusd1, Rrm2b, Rrn3, Rsl24d1, Rspo1, Rtkn2, Rtl6, Runx1t1, S100a11, S100a3, S1pr3, Sack1h, Samd12, Samd4, Samhd1,
Sap30bp, Sap30l, Sapcd1, Sarm1, Sbk3, Sbno1, Sc5d, Scaf11, Scai, Scamp3, Scarb2, Scel, Scg3, Scml2, Scn3a, Scnm1, Scrn2, Sdc3, Sdhaf2, Sdk1, Sdk2, Sec14l1, Sec14l2, Sec14l3, Sec61a2,
Sec62, Sell, Sema3e, Sema4f, Sema5a, Senp1, Septin3, Septin6, Septin8, Serp1, SERPINA1, Serpinb8, Serpine1, Sertad2, Sestd1, Setbp1, Setd3, Sfmbt2, Sfxn3, Sgcb, Sgcd, Sgk1, Sh2b3, Sh3bgrl2, Sh3glb1,
Sh3kbp1, Sh3rf2, Sh3rf3, Sh3tc2, Shank3, She, Shisa7, Shoc2, Shprh, SI, Siah3, Sik2, Sik3, Sim1, Sipa1l3, Sirt3, Six4, Slain2, Slc10a7, Slc12a5, Slc1a2, Slc22a2, Slc22a23, Slc22a3, Slc24a2,
Slc25a21, Slc25a23, Slc25a27, Slc25a36, Slc25a42, Slc25a43, Slc25a53, Slc26a2, Slc30a6, Slc34a2, Slc39a10, Slc39a14, Slc46a2, Rft1, Slc5a7, Slc6a3, Slc6a6, Slc7a11, Slc7a14, Lat2, Slc8a1, Slco2a1, Slitrk4, Smad5, Smad7,
Smg1, Smg6, Smim12, Smyd5, Snap25, Snapc3, Snapc4, Sntb1, Sntb2, Snx1, Snx29, Snx30, Socs4, Sorbs3, Sorcs3, Sos1, Sost, Sox5, Spag17, Spag6, Spast, Spata13, Spcs2, Speg, Spink6,
Spns2, Spred2, Sprr2b, Sprr2e, Sprr2f, Spryd7, Sptbn1, Srd5a2, Srgap1, Srgap3, Srrm4, Srsf12, Srsf3, Sspn, Ssr1, St14, St3gal1, St6galnac3, St8sia2, Stag2, Stam2, Stat6, Steap2, Steap4, Stk17b,
Stk3, Ston1, Strbp, Strn, Strn3, Stx17, Stx2, Stx3, Stx7, Stxbp5, Stxbp5l, Suclg1, Surf4, Susd6, Suv39h2, Sv2a, Syk, Syn2, Syncrip, Synj1, Synj2bp, Syt1, Syt11, Syvn1, Tab2,
Tab3, Tada3, Taf8, Tafa2, Tal1, Tapt1, Tbc1d13, Tbc1d14, Tbc1d24, Tbc1d2b, Tbc1d9, Tbcd, Tbl1x, Tceal1, Tcf21, Tcf4, Tdrd6, Tdrkh, Tead1, Tead2, Teddm1a, Telo2, Tenm1, Tent4a, Tent5a,
Tent5d, Tgfa, Tgfbr1, Tgm5, Tgoln2, Them4, Thsd4, Thsd7a, Tia1, Tial1, Tiprl, Tlcd5, Tle5, Tll2, Tlr7, Tlx1, Tmbim1, Tmed10, Tmem119, Tmem121b, Tmem154, Tmem167b, Tmem183a, Tmem184a, Tmem237,
Tmem245, Tmem252, Tmem255a, Tmem26, Tmem44, Tmem52b, Tmem67, Tmod1, Tmod3, Tmprss5, Tmtc4, Tnc, Tnfaip3, Tnfrsf12a, Tnfrsf9, Tnfsf11, Tnfsf15, Tnni1, Tnr, Tnrc6b, Tollip, Tox, Tppp, Tpr, Traf3,
Traf5, Traf7, Trak2, Trappc10, Trem1, Trhde, Triap1, Trib1, Trim33, Trim44, Trim45, Trim62, Trim67, Trim7, Trim9, Triobp, Trip12, Trmt6, Trp53i11, Trp53inp2, Trpa1, Trpm4, Trps1, Tsc22d1, Tshz2,
Tspan11, Tspan18, Tspan2, Tspan33, Tspyl1, Ttc12, Ttc28, TTC31, Ttc9, Ttpa, Ttyh1, Tub, Tulp4, Txlna, Txnl4a, Ube2g1, Ube2j1, Ube2q1, Ube3a, Ucp3, Unc45a, Unc5c, Unc5d, Unc80, Ush2a,
Usp31, Usp9y, UTP14C, Vangl1, Vangl2, Vcf1, Vdr, Vgll3, Vip, Vipr1, Vkorc1l1, Vmac, Vps26a, Vstm4, Vtcn1, Wdfy1, Wdr19, Wdr41, Wdr5b, Wdr89, Whamm, Wif1, Wipf1, Wipf2, Wipf3,
Wiz, Wnt5a, Wnt7b, Wnt8b, Xk, Xkr4, Xpnpep3, Xpr1, Xrn1, Yap1, Ypel1, Ypel5, Ythdc2, Zbtb21, Zbtb35, Zbtb41, Zbtb42, Zbtb44, Zc3h12d, Zcchc14, Zcchc3, Zdhhc12, Zfand1, Zfand5, Zfp106,
Zfp14, Zfp148, Zfp260, Zfp280c, Zfp365, Zfp36l2, Zfp445, Zfp512b, Zfp532, Zfp608, Zfp618, Zfp654, Zfp706, Zfp740, Zfp91, Zfx, ZFY, Zfyve26, Zfyve9, Zhx2, Zhx3, Zmat4, Zmiz2, Zmym2, ZNF398,
ZNF449, ZNF483, ZNF646, ZNF648, Zranb1, Zscan29, Zswim4, Zswim5
